fatty-acyl-CoA biosynthetic process
Drosophila melanogaster, Gene Ontology annotations

The chemical reactions and pathways resulting in the formation of a fatty-acyl-CoA, any derivative of coenzyme A in which the sulfhydryl group is in thiolester linkage with a fatty-acyl group.

Identifier: GO:0046949
Synonyms: fatty acyl CoA biosynthetic process; fatty-acyl-CoA anabolism; fatty-acyl-CoA biosynthesis; fatty-acyl-CoA formation; fatty-acyl-CoA synthesis
Parent terms: is a fatty-acyl-CoA metabolic process; is a acyl-CoA biosynthetic process; is a fatty acid derivative biosynthetic process
Child terms with annotated genes: long-chain fatty-acyl-CoA biosynthetic process (1)
Aspect: biological process
Evidence codes: IBA biological aspect of ancestor; IDA direct assay; ISS sequence or structural similarity

Genes annotated directly (3):
- CG6178 (uncharacterized protein): involved in, IDA PMID:15033536
- CG9547 (uncharacterized protein): involved in, ISS; IBA
- pdgy (pudgy): involved in, IDA PMID:22275878; IBA

Genes annotated directly: involved in, IBA (12):
- Acsx1L (Acyl-CoA synthetase X1 L)
- Acsx2 (Acyl-CoA synthetase X2)
- CG5568 (uncharacterized protein)
- Acsx4 (Acyl-CoA synthetase X4)
- CG17999 (uncharacterized protein)
- CG9993 (uncharacterized protein)
- CG18586 (uncharacterized protein)
- Acsx3 (Acyl-CoA synthetase X3)
- CG4830 (uncharacterized protein)
- Acsx1R (Acyl-CoA synthetase X1 R)
- CG4563 (uncharacterized protein)
- CG8834 (uncharacterized protein)

Further genes annotated to more specific terms (1):
- Acsl (Acyl-CoA synthetase long-chain)
